autosomal recessive nonsyndromic deafness 88
Xenopus tropicalis, Alliance of Genome Resources disease annotations

An autosomal recessive nonsyndromic deafness that has material basis in mutation in the ELMOD3 gene on chromosome 2p11.

Identifier: DOID:0110533
Synonyms: autosomal recessive deafness 88; AUTOSOMAL RECESSIVE NONSYNDROMIC HEARING LOSS 88; DFNB88
Parent terms: is a autosomal recessive nonsyndromic deafness
Evidence codes: IEA electronic annotation

Associated genes (1):
- elmod3 (ELMO/CED-12 domain containing 3): implicated via orthology, IEA based on ELMOD3 (Hsa), Elmod3 (Mmu)
